Curated Gene Ontology annotations of one organism
Evidence codes: IPI physical interaction

protein binding (molecular function, GO:0005515)
- X (Protein X): enables, IPI with UniProtKB:Q16531 PMID:19966799

Organism: Woodchuck hepatitis virus
